Organism: Homo sapiens
Source: Harmonizome dataset GO Biological Process Annotations 2025
Set type: biological process
Association: gene-biological process associations from curated gene annotations
Measurement: association by literature curation

Genes (21):
- ANGEL2 (angel homolog 2)
- BOLL (boule RNA binding protein)
- DAZ1 (deleted in azoospermia 1)
- DAZ2 (deleted in azoospermia 2)
- DAZ3 (deleted in azoospermia 3)
- DAZ4 (deleted in azoospermia 4)
- DAZL (deleted in azoospermia like)
- ELAVL1 (ELAV like RNA binding protein 1)
- ELAVL4 (ELAV like RNA binding protein 4)
- HNRNPA0 (heterogeneous nuclear ribonucleoprotein A0)
- HNRNPC (heterogeneous nuclear ribonucleoprotein C)
- MAPK14 (mitogen-activated protein kinase 14)
- MAPKAPK2 (MAPK activated protein kinase 2)
- MYD88 (MYD88 innate immune signal transduction adaptor)
- NICOL1 (NELL2 interacting cell ontogeny regulator 1)
- RBM38 (RNA binding motif protein 38)
- RBM47 (RNA binding motif protein 47)
- TARDBP (TAR DNA binding protein)
- TIRAP (TIR domain containing adaptor protein)
- YBX3 (Y-box binding protein 3)
- ZFP36 (ZFP36 zinc finger CCCH-type)

Set: 3'-UTR-mediated mRNA stabilization
An mRNA stabilization process in which one or more RNA-binding proteins associate with the 3'-untranslated region (UTR) of an mRNA. (Gene Ontology, GO_0070935)
Link: http://amigo.geneontology.org/amigo/term/GO:0070935
